Gene list: U-2-OS
Species: Homo sapiens
Database: Harmonizome dataset COSMIC Cell Line Gene Mutation Profiles
Set type: cell line
Association: gene-cell line associations by mutation of gene in cell line
Measurement: gene mutation by data aggregation

Genes (416):
CHD2 CARMIL1 ZNF839 TSKU MAP3K4 QRICH2 TET2 POLQ C2 NCBP1 CTNNB1 ITIH1 MMP11 DGCR8 CASP12 PDILT WIPF2 CD36 BUD13 KRTAP4-5 WFS1 ADAMTSL2 PIK3R4 LARP1 ALKBH1
RALGAPB CHRND CILP SCRG1 AGXT2 PARP14 EFCAB7 CCDC92 MAN2A2 CTNNA1 NPRL3 EVL CLCA1 BMX ZMIZ2 OR52N2 CFHR5 SAMD8 TEX13B ACOX3 MPDZ GALE UNC5B TBC1D10A FOXD4L1
TBC1D19 NCAM1 CNGA1 AKAP13 SYTL2 USP36 PHGDH HLA-C ZNF490 PWP1 HERC2 CWC22 QSOX2 TRIOBP TLR1 WFIKKN1 MAP4 SMAP2 NRCAM TMEM39B TM4SF19 ASS1 CLDN16 RPS6KB1 POTEF
L3MBTL4 TTC3 ZNF836 ARMC10 INS-IGF2 RICTOR TMEM132B KLHL28 PLCH1 AASS LRP4 DTX1 FSHR ABAT OR7D4 DOCK8 ENPP1 ARRDC2 ZMYND8 TRNT1 TLR6 CYP1A2 SLC20A2 PAX1 ADCYAP1R1
THUMPD2 CYP4B1 LRRC53 PDLIM1 RNF39 GRHL1 MAK16 PLTP MYLK CHRNA4 TMC3 PCDHB16 NBAS DNAH9 TNC IGSF9 ZFHX3 RWDD4 PNPLA5 GUCY2C PLCZ1 FOLH1 WDR17 RTTN MTMR8
DRC9 TAF2 SEZ6L CACNA1B LIPC PAXIP1 YTHDF2 PPP2R5B UGT2A1 BTBD7 LRRC7 MAP3K15 MICAL1 MIER2 C2CD3 GPR137 FLG2 TMEM117 AZIN1 PKD1 OCA2 TRAK1 PHC3 SHH PMEL
PRDM8 LIG1 ANXA13 KCND2 ACAD11 ZNF248 LMOD1 KRTAP25-1 AHNAK RNF157 PROKR2 TTN RORA MDGA1 CYB561D2 GPR107 ILF3 PPP6R2 IFT140 IL17B PSD4 TRERF1 ANKRD34B THEM5 PYROXD1
EHBP1 MID1 URB1 ATP8B2 SHROOM4 OVGP1 ANKLE2 NRIP1 CCNG2 MLKL HEATR5A FSTL5 SYT13 AP2B1 FAM47E DEPDC5 OR52H1 COL6A6 FBN2 TRIM42 RXFP4 H3C10 CASKIN2 TCP11 SOX10
LPIN3 KLK7 DGCR2 AGTR2 SOAT1 TUBB7P SLFN11 ARRDC1 UBE3A SPTAN1 ROBO2 OR2M2 SERINC2 PREX2 COX7A2 UBE3C TRIM11 ZNF141 LNX2 LPA CD4 TNXB KCNA4 CENPK PCDHB2
BRD2 REG3G ANO5 YES1 TSSK6 TUBGCP4 VPS13B SBF1 SHB CRB1 LENG8 MPRIP DDX52 ANKRD11 RIMS1 RGPD1 FREM3 PLXNA1 UBR3 NT5C1A MAMDC4 WDR36 OGDH IWS1 CAPSL
LAMA1 LAMA3 ZYG11A NHSL1 SLC25A35 PI4KA DMGDH EXOC3 TG GSTA4 SOS2 PTPN13 PLEKHS1 DKK2 ZSCAN29 KIAA0319 SETD1A ZNF177 TRIP13 AOX1 UBB ERICH6B RNF38 SLC34A2 GPRC5C
EPS8L1 GLYATL1 DNASE1L1 TMEM196 DSG1 TMOD4 MSR1 SMC2 ARFGEF1 HYDIN ARHGAP12 NHLRC3 VPS13D CUL2 CEBPB TAC4 ASTN1 KIAA1755 H3-5 OR4K1 TSC2 SLC23A2 MUC12 TM9SF1 FGF21
CATSPERG ARHGAP15 EVPL FAM8A1 LRRC10 BRAP AMY2B SLCO6A1 LIFR ELAVL3 AIF1 FBXL13 SCARB1 ADAP2 CRBN PSTPIP1 NPAT HORMAD1 SYT11 INPP4A APC2 HRNR NR1H4 N4BP2 PLOD3
TTC27 TDRD6 PTGR3 PMFBP1 FBXO30 IQGAP1 ANKRD30A ABLIM3 BECN1 LRP6 KCNQ3 DCAF17 TMEM138 FBN3 SCTR OR6C75 MR1 SLC4A1 CMKLR1 PLEKHB2 SHROOM3 TOM1 MLXIP CCM2 TRIM28
SLC44A3 ISLR2 LMF2 TGM3 PSMD6 PKHD1L1 HSD17B14 COL17A1 ARMCX2 MUC4 CADM2 MYO7A MTCL1 PHYH ARL16 KCNK3 PTPRZ1 GPR158 CCDC66 CCND2 HECTD1 EXPH5 CASP7 SCN1A ATP5F1A
DNAI2 LIN9 ZNF687 SYCP2 PPM1D CPB1 MYO10 WDR62 TRAP1 BOD1L1 OR52N1 BAIAP3 CFAP46 ZNF45 AHCYL1 ADCY4 RALGAPA2 ZDHHC11B PDYN SOX5 OASL CHAF1B DHX57 NUP210 ERLEC1
STK16 MAGEB6 GSR JPH2 PUM2 GHRHR IFI16 FAT1 PJVK CCDC89 SMG6 COPB2 ATXN1 PSMB6 NUFIP2 KRTAP12-2
